U6 snRNA 3'-end binding
Xenopus laevis, Gene Ontology annotations

Binding to a U6 small nuclear RNA (U6 snRNA) at the 3' end.

Identifier: GO:0030629
Synonyms: U6 snRNA 3' end binding
Parent terms: is a U6 snRNA binding
Aspect: molecular function
Evidence codes: ISS sequence or structural similarity

Genes annotated directly (1):
- mettl16.L (methyltransferase 16, RNA N6-adenosine L homeolog): enables, ISS
